Relations of Homo sapiens NBN in curated interaction databases, through Pathway Commons

NBN interacts with ADARB1 (BioGRID) [PMID 32433965]; AIM2 (IntAct/BioGRID) [PMID 25665578]; ASH2L (IntAct) [PMID 17500065]; ATF2 (BIND/BioGRID/HPRD) [PMID 15916964]; ATM (BIND/IntAct/DIP/BioGRID/HPRD) [PMID 10608806, 10783165, 10839544, 11877377, 12607005, 15758953 and 7 more]; ATR (BIND/BioGRID/HPRD) [PMID 10608806, 15758953, 17376433, 17526493, 23368512]; ATRIP (BIND/BioGRID/HPRD) [PMID 15758953, 17526493, 24990965]; ATRX (IntAct/BioGRID) [PMID 23329831, 24651726, 27171262, 34780483]; BAP1 (IntAct/BioGRID) [PMID 25640309]; BARD1 (BioGRID) [PMID 16391231]; BICD1 (BioGRID) [PMID 28718761]; BLM (BioGRID/HPRD) [PMID 10783165, 11877377, 29523790, 35831314]; BMI1 (BioGRID) [PMID 25088203]; BMP1 (IntAct/BioGRID) [PMID 28514442, 33961781]; BRCA1 (IntAct/BioGRID/HPRD) [PMID 10426999, 10783165, 11504724, 11877377, 12124328, 18171670 and 6 more]; BRD4 (BioGRID) [PMID 32416067]; BRIP1 (BioGRID) [PMID 16391231, 23530059]; BRPF3 (BioGRID) [PMID 31753913]; C9orf78 (BioGRID) [PMID 35241646]; CASC3 (IntAct/BioGRID) [PMID 25640309]; CBX8 (IntAct/BioGRID) [PMID 21282530]; CCNE1 (IntAct/BioGRID/HPRD) [PMID 12607005]; CCT8L2 (BioGRID) [PMID 33961781]; CD6 (BioGRID) [PMID 33961781]; CDC5L (IntAct/BioGRID) [PMID 20467437].
NBN interacts with CDK2 (BioGRID) [PMID 22231403]; CDK9 (BioGRID/HPRD) [PMID 9258347, 30179224]; CELA2B (IntAct/BioGRID) [PMID 26186194, 28514442, 33961781]; CFAP161 (BioGRID) [PMID 33961781]; CHEK2 (IntAct/HPRD) [PMID 11438675]; CTSB (BioGRID) [PMID 34709727]; CYREN (BioGRID) [PMID 30017584]; DAXX (IntAct) [PMID 24651726]; DCLRE1C (BioGRID/HPRD) [PMID 15456891, 31900314]; DDX1 (BioGRID) [PMID 18710941]; DDX5 (BioGRID) [PMID 30179224]; DNAJC30 (BioGRID) [PMID 33957083]; DNAJC5G (BioGRID) [PMID 33957083]; DPP4 (BioGRID) [PMID 34709727]; DPPA4 (BioGRID) [PMID 26687479]; DYNLL1 (BioGRID) [PMID 30464262]; DYNLT1 (BioGRID) [PMID 28718761]; E2F1 (BioGRID) [PMID 21512314, 30733337]; EEF2 (BioGRID) [PMID 30179224]; EP300 (IntAct/BioGRID/HPRD) [PMID 16051665, 21108945]; ERCC6 (BioGRID) [PMID 31501894]; ESR1 (IntAct/BioGRID) [PMID 31527615]; ESR2 (BioGRID) [PMID 29509190]; ESRRG (BioGRID) [PMID 33961781]; EXO1 (BioGRID) [PMID 28216226].
NBN interacts with EYA2 (IntAct/BioGRID) [PMID 27880917]; FAM219A (IntAct/BioGRID) [PMID 26186194, 28514442, 33961781]; FANCD2 (IntAct/BioGRID/HPRD) [PMID 12447395, 12607005, 19609304, 31180492, 35831314]; FGF12 (BioGRID) [PMID 33961781]; FHIP2A (IntAct) [PMID 34882091]; GATA4 (BioGRID) [PMID 35182466]; GSTP1 (BioGRID) [PMID 34936032]; H1-2 (BioGRID) [PMID 29844578]; H2AX (IntAct/BioGRID/HPRD) [PMID 11110662, 12419185, 15201865, 15733840, 16377563, 16932743 and 10 more]; H2BC21 (BioGRID) [PMID 35271311]; H2BC3 (BioGRID) [PMID 27248496]; H3-4 (BioGRID) [PMID 25823024]; H3C1 (BioGRID) [PMID 21187428, 26527279]; H3C10 (BioGRID) [PMID 21187428, 26527279]; H3C11 (BioGRID) [PMID 21187428, 26527279]; H3C12 (BioGRID) [PMID 21187428, 26527279]; H3C2 (BioGRID) [PMID 21187428, 26527279]; H3C3 (BioGRID) [PMID 21187428, 26527279]; H3C4 (BioGRID) [PMID 21187428, 26527279]; H3C6 (BioGRID) [PMID 21187428, 26527279]; H3C7 (BioGRID) [PMID 21187428, 26527279]; H3C8 (BioGRID) [PMID 21187428, 26527279]; H4C1 (BioGRID) [PMID 30804502]; H4C11 (BioGRID) [PMID 30804502]; H4C12 (BioGRID) [PMID 30804502].
NBN interacts with H4C13 (BioGRID) [PMID 30804502]; H4C14 (BioGRID) [PMID 30804502]; H4C15 (BioGRID) [PMID 30804502]; H4C16 (BioGRID) [PMID 30804502]; H4C2 (BioGRID) [PMID 30804502]; H4C3 (BioGRID) [PMID 30804502]; H4C4 (BioGRID) [PMID 30804502]; H4C5 (BioGRID) [PMID 30804502]; H4C6 (BioGRID) [PMID 30804502]; H4C8 (BioGRID) [PMID 30804502]; H4C9 (BioGRID) [PMID 30804502]; HDAC6 (BioGRID) [PMID 24882211]; HIF1A (BioGRID) [PMID 25959252]; HMGB1 (IntAct/BioGRID) [PMID 29721183]; HNF4A (IntAct/BioGRID) [PMID 35140242]; HOOK1 (BioGRID) [PMID 28718761]; HOOK3 (BioGRID) [PMID 28718761]; HSP90AA1 (BioGRID) [PMID 16982765]; HSPA4 (BioGRID) [PMID 15758953]; IPO5 (BioGRID) [PMID 15758953]; KAT5 (BioGRID) [PMID 20070254]; LIG3 (BioGRID) [PMID 15758953]; LIG4 (BioGRID) [PMID 35831314]; LMNA (BioGRID) [PMID 30419336]; LZTS2 (IntAct/BioGRID) [PMID 28514442, 33961781].
NBN interacts with MAPKAP1 (BioGRID) [PMID 23762398]; MCM9 (BioGRID) [PMID 26215093]; MCPH1 (BioGRID) [PMID 16872911]; MDC1 (IntAct/DIP/BioGRID/HPRD) [PMID 12607003, 12607005, 14519663, 15201865, 15377652, 18001824 and 11 more]; MDM2 (BioGRID) [PMID 15734743, 18541670]; MDM4 (BioGRID) [PMID 24608433]; MED4 (IntAct/BioGRID) [PMID 25281560]; MLH1 (BioGRID/HPRD) [PMID 10783165, 11877377, 17121922, 35831314]; MOB2 (BioGRID) [PMID 37536630]; MRE11 (BIND/IntAct/DIP/BioGRID/HPRD) [PMID 9590181, 9705271, 10783165, 10888888, 11062235, 11238951 and 42 more]; MSH2 (BioGRID/HPRD) [PMID 10783165, 11877377, 35831314]; MSH6 (BioGRID/HPRD) [PMID 10783165, 11877377, 35831314]; MTOR (BioGRID) [PMID 23762398]; NAA40 (BioGRID) [PMID 33916271]; NABP2 (BioGRID) [PMID 21227926, 32576812]; NANOG (BioGRID) [PMID 26687479]; NAT2 (IntAct/BioGRID) [PMID 25640309]; NCL (BioGRID) [PMID 23145133]; NOTCH1 (DIP) [PMID 25895060]; NR3C1 (BioGRID) [PMID 31182584]; NUMA1 (BioGRID) [PMID 35271311]; OFD1 (IntAct/BioGRID) [PMID 26638075]; PARP1 (IntAct) [PMID 19629035]; PAXIP1 (BioGRID) [PMID 17500065, 35831314]; PBXIP1 (BioGRID) [PMID 33961781].
NBN interacts with PELI1 (BioGRID) [PMID 30952868]; PFN1 (BioGRID) [PMID 33596420]; PHRF1 (BioGRID) [PMID 25855964]; PIK3CB (IntAct/DIP) [PMID 20368419]; PLEKHA4 (BioGRID) [PMID 31091453]; PML (BioGRID) [PMID 34795231]; POLR1A (IntAct/DIP) [PMID 25064736]; POLR1B (IntAct/DIP) [PMID 25064736]; POLR1G (IntAct/DIP/BioGRID) [PMID 21884979, 25064736]; POU5F1 (BioGRID) [PMID 26687479]; PPARG (BioGRID) [PMID 30699358]; PPP1R10 (DIP) [PMID 19287395]; PRKDC (BIND/BioGRID/HPRD) [PMID 15758953]; PRKN (BioGRID) [PMID 28430587, 35509820]; PRMT1 (BioGRID) [PMID 30179224]; PRMT5 (BioGRID) [PMID 30179224]; PSMD2 (BioGRID) [PMID 30179224]; PYHIN1 (IntAct/BioGRID) [PMID 25665578]; QKI (BioGRID) [PMID 33961781]; RAB43 (BioGRID) [PMID 33961781]; RAD17 (IntAct) [PMID 24534091]; RAD18 (BioGRID) [PMID 21884979, 35459258]; RAD50 (BIND/IntAct/DIP/BioGRID/HPRD) [PMID 9705271, 10783165, 10888888, 11062235, 11238951, 11877377 and 30 more]; RAD51 (BioGRID) [PMID 22325354]; RASA2 (BioGRID) [PMID 33961781].
NBN interacts with RBBP5 (IntAct) [PMID 17500065]; RBBP8 (IntAct/DIP/BioGRID) [PMID 18171670, 22565321, 23468639, 25558984, 26387952, 27561354 and 2 more]; RECQL4 (BioGRID) [PMID 29229926, 30594395]; RECQL5 (BioGRID) [PMID 19270065]; RFC1 (BioGRID/HPRD) [PMID 10783165, 11877377, 35831314]; RFC4 (BioGRID) [PMID 35831314]; RGS20 (IntAct/BioGRID) [PMID 28514442]; RICTOR (BioGRID) [PMID 23762398]; RNF169 (BioGRID) [PMID 30104380]; RNF8 (IntAct/BioGRID) [PMID 18001825, 23115235, 26869104]; RPA1 (BioGRID) [PMID 19586055, 24332808]; RPA2 (BioGRID) [PMID 24332808]; RPA3 (BioGRID) [PMID 24332808]; RRM2B (IntAct/DIP) [PMID 19015526]; SIRT1 (IntAct/BioGRID) [PMID 17612497]; SKP2 (BioGRID) [PMID 22464731, 34936032]; SLCO1A2 (BioGRID) [PMID 28514442, 33961781]; SLX4 (BioGRID) [PMID 25533185, 37071664]; SMC1A (BioGRID) [PMID 18763866]; SNAI1 (IntAct/BioGRID) [PMID 25640309]; SNW1 (IntAct/BioGRID) [PMID 20467437]; STAU1 (BioGRID) [PMID 36232890]; SUMO2 (BioGRID) [PMID 19394292]; TAX1BP1 (BioGRID) [PMID 35831314]; TCOF1 (IntAct/DIP) [PMID 25064736].
NBN interacts with TERF1 (BioGRID/HPRD) [PMID 10913111]; TERF2 (IntAct/DIP/BioGRID/HPRD) [PMID 10888888, 19287395, 22939629, 28216226]; TERF2IP (DIP/BioGRID/HPRD) [PMID 10888888, 19287395, 22939629, 34079125, 35831314]; TIPARP (BioGRID) [PMID 35439318]; TLK1 (BioGRID) [PMID 12955071]; TOPBP1 (BioGRID) [PMID 17765870, 27590578, 35831314]; TP53 (IntAct/BioGRID) [PMID 32807901, 35140242]; TP53BP1 (IntAct/BioGRID) [PMID 17500065, 20010693, 20081839, 29656893, 35831314]; TPT1 (BioGRID) [PMID 28846114]; TREX1 (HPRD) [PMID 15758953]; TRIM29 (BioGRID) [PMID 26095369]; TRIM67 (BioGRID) [PMID 36215168]; TUBG1 (BioGRID) [PMID 19244116]; UBE2A (BioGRID) [PMID 21884979]; UBE2B (BioGRID) [PMID 21884979]; UBE2D1 (BioGRID) [PMID 23115235]; UBE2N (BioGRID) [PMID 23115235]; UBE2O (BioGRID) [PMID 34921745]; UBR5 (BioGRID) [PMID 30699358]; USP2 (BioGRID) [PMID 36436562]; USP7 (BioGRID) [PMID 30179224]; VCP (BioGRID) [PMID 34038735]; VRK1 (IntAct/BioGRID) [PMID 26869104]; WDHD1 (BioGRID) [PMID 27940557]; WRN (BioGRID) [PMID 15733840, 20600238].
NBN interacts with XRCC4 (BioGRID) [PMID 18458108, 35831314]; XRCC5 (BIND/BioGRID/HPRD) [PMID 15758953, 35831314]; XRCC6 (BioGRID) [PMID 35831314]; ZRANB1 (BioGRID) [PMID 35944360].
NBN is affected by double-stranded DNA (IntAct) [PMID 12949583, 14681455, 18522810, 22078559, 26512707, 28867292 and 2 more]; manganese(2+) (IntAct) [PMID 12949583, 14681455, 18522810, 22078559, 26512707, 28867292 and 2 more]; zinc(2+) (IntAct) [PMID 12949583, 14681455, 18522810, 22078559, 26512707, 28867292 and 2 more].
NBN is in a complex with ATM (CORUM) [PMID 10783165, 10839544, 12607005]; BACH1 (CORUM) [PMID 16391231]; BARD1 (CORUM) [PMID 16391231]; BLM (CORUM) [PMID 10783165, 17500065]; BRCA1 (CORUM) [PMID 10426999, 10783165, 11504724, 16391231]; FANCD2 (CORUM) [PMID 12607005]; LIG4 (CORUM) [PMID 11809878]; MDC1 (CORUM) [PMID 12607003, 12607005]; MLH1 (CORUM) [PMID 10783165]; MRE11 (IntAct/CORUM) [PMID 8756642, 9590181, 9705271, 10346816, 10426999, 10612394 and 20 more]; MSH2 (CORUM) [PMID 10783165]; MSH6 (CORUM) [PMID 10783165]; PAXIP1 (CORUM) [PMID 17500065]; RAD50 (IntAct/CORUM) [PMID 8756642, 9590181, 9705271, 10346816, 10426999, 10612394 and 20 more]; RBBP8 (CORUM) [PMID 16391231]; RFC1 (CORUM) [PMID 10783165]; RFC2 (CORUM) [PMID 10783165]; RFC4 (CORUM) [PMID 10783165]; RNF8 (CORUM) [PMID 26869104]; TERF2 (CORUM) [PMID 10888888]; TOPBP1 (CORUM) [PMID 16391231]; TP53BP1 (CORUM) [PMID 17500065]; TRRAP (CORUM) [PMID 16382133]; VRK1 (CORUM) [PMID 26869104]; XRCC4 (CORUM) [PMID 11809878].
NBN is in a complex with XRCC5 (CORUM) [PMID 11809878]; XRCC6 (CORUM) [PMID 11809878].